Gene set: interneuron
Species: Homo sapiens
Database: Harmonizome dataset TISSUES Text-mining Tissue Protein Expression Evidence Scores
Description: A neuron that conveys impulses from one neuron to another. (BRENDA Tissue and Enzyme Source Ontology, BTO_0003811)
Set type: tissue
Association: protein-tissue associations from automated text-mining of biomedical literature
Measurement: association by text-mining

Genes (556):
PVALB, CALB2, CALB1, GAD1, GAD2, SST, NPY, CHAT, RELN, CCK, TAC1, NPS, DLX1, CHRNA4, MARCHF7, LHX6, GJD2, SLC32A1, GABBR1, CNR1, GRM1, SLC17A6, SDF4, TH, SLC17A7,
RBFOX3, KCNC2, SCN1A, VSX2, GRIK1, SLC6A1, FOS, ASCL1, TACR1, GPHN, DCX, VIP, GSX2, BDNF, NRG1, MNX1, ERBB4, DBX1, GRIA4, GRM5, SLC17A8, ISL1, GRIA1, DLX5, OLIG2,
SLC18A3, TBR1, TNR, SHH, OPRM1, KARS1, KCNC1, PTF1A, NKX2-1, PAX6, PDYN, LHX3, GAL, ARX, HTR3A, SP8, ACHE, CA13, GRIA2, FOXN4, PAX2, GRIN2B, DRD2, GRM2, VSX1,
SYP, NTN1, PENK, GRIN2A, GSX1, GRIN2D, EN1, GDF5, AVPR2, CA4, GRM7, CUX2, EMX1, NKX2-2, MAP2, HTR1A, LBX1, PAFAH1B1, GFAP, NGF, NCAM1, DPYSL3, CXXC5, DLX6, MGAM,
NEUROG1, CRH, HCN1, OLIG3, EPHB3, COPA, BHLHE22, SRPX2, EPHA4, SCN8A, DECR1, NPAS1, NTS, LHX1, NES, DISC1, EVX1, LGALS4, SOX14, HCN2, DBX2, SYN1, CADPS2, NOTCH1, INS,
HHAT, CALCA, CNTN2, NLGN2, LHX8, SCN3A, EFNB3, NRGN, LHX5, KCNA1, NTF3, AACS, CAMK2G, BARHL1, ISL2, OLIG1, MECP2, MAPT, CIC, GALR1, NTF4, ARPP21, CALR, GLI3, ATP5PF,
CTBS, CTNS, GRIN2C, KCNK9, ROBO2, EIF4G2, SCGN, HTT, KCNC4, CAPS2, KCNA6, IGSF9B, GDNF, SIM1, OTX1, GABRA4, NRP2, SKOR1, DGKB, TAP1, DMRT3, DRD1, SKOR2, MDGA2, ROBO3,
NGFR, SYT2, SPG7, GNRH1, COBL, PCDH11Y, ACTN2, RBM10, GABRD, TAMALIN, NKX6-2, CUX1, CPLX1, PCDH11X, HCRT, PPP1R1B, SEMA3A, FEZF2, TLX3, PTPRZ1, ESR2, TAL2, GRIA3, LHX2, OTX2,
CXCL12, ABAT, SPTBN4, FOXG1, GJC1, TRNAU1AP, SSTR2, TRPV1, HAPLN4, CLN5, GRIN1, NFKBIZ, GRP, CLN8, HTR6, GAP43, LHX9, NEUROG2, GRM4, SYNPR, DDC, CAMK2B, GLB1, TRPA1, BARHL2,
DNMT1, GLI2, CAPN15, ELL, CELSR3, NECAB3, SACS, CCKBR, MACO1, LDB1, CA1, MDGA1, GBX1, DLG4, SLC1A1, CBLN1, ADCY2, LHX4, CNTNAP4, VSNL1, CORT, SLITRK1, FOXP2, NRTN, TPBG,
ATOH1, SHOX2, BCAN, HTR5A, GRB2, TBX10, SOX6, DOCK7, KCNA2, ARL13B, KCNQ2, SALL3, ESR1, SEMA3F, CLN6, SLIT1, CCDC88A, PORCN, LGI3, MEIS2, NUMB, BCHE, ANK3, CACNA1B, NECAB1,
NALCN, ROBO1, KCNA4, CIRSR, PLAUR, CALM3, CALM2, CHRM1, CALM1, GYPE, LGI1, PTN, ADRA2C, TBC1D5, FOXP1, IL1RAPL1, CREB1, STRC, STRCP1, RCVRN, MAP4, POU4F1, GATA2, HTR2C, PPP1R9B,
SLC30A3, AQR, SLC25A22, ANK1, SCN10A, CEND1, IRX5, OPN4, CRHR1, VIPR2, CNTN3, INA, GJA1, CC2D1B, DIAPH2, TRH, SSTR1, C2CD4A, SATB1, FXYD1, RPP25, ZDHHC9, ASTN1, GLI1, HPCAL1,
PUS10, NEO1, PLXND1, POU4F2, STXBP1, DAGLA, NCAN, SERPINA13P, ACAN, RICTOR, MAFB, ADORA1, ATP2B2, BCL11B, LMO3, EPS8, CASP3, ELAVL3, BCS1L, MAGI2, PROX1, CRIM1, DBH, DTNA, ENO2,
SLC17A5, DTNBP1, SEMA7A, GRIK4, PLXNB2, HAPLN1, LRRK2, DAD1, GLUD2, SV2A, LINS1, GLS, MED6, GALR2, AGO1, VAX1, SOX1, APP, GRM8, NXPH4, TRPC1, POMC, CDKL5, DACT1, HCN4,
UNC80, CTXN2, L1CAM, CDK5, ATP1A3, DSCAM, NR2F2, BSN, SYT1, CLSTN3, NHLRC1, NEUROD4, FOXD3, DLG1, TOR1A, DSCC1, CSPG4, LMX1B, MEGF11, RANBP3, DCHS1, CNTF, PRDM8, VCAN, GABRG1,
CNP, ZIC1, P2RX2, EFNA2, LGI2, CLTC, SARS1, GLS2, NOS1, NDUFB11, SOX13, PHYH, CPN1, PDE10A, NFASC, CHRNA7, KCNJ12, FBXO17, DCLK2, LY6H, SOD2, DNTT, SCG2, PTH2R, SOX2,
SLC12A1, CDH20, UBE3A, LRCH4, SEMA3E, ABI3BP, KCNQ3, EBF2, H3-7, NR2E1, FOSB, CHRM2, H3-3A, H3-3B, IRX6, PNMT, RASGEF1B, CDH19, NRG3, GNPTAB, MOGS, IRX1, GFRA1, SATB2, IGLL5,
PICK1, CSPG5, MECOM, PAX8, PPM1F, RASGRP1, NTN3, CXCR4, MGLL, PDE2A, NPTX2, RORB, GLRB, KLF10, GDF7, TARP, KCNIP4, DCC, SLC1A3, SLC6A4, ZBTB18, SLC18A2, PIGY, GABRA3, NKX6-3,
TACR3, SPON1, FGF2, TSHZ1, PTK7, NSF, COL19A1, HMGN3, IGSF9, DRAXIN, FGFR1, PAX7, SPOCK3, NRXN2, TSR2, DSE, NEUROD1, RAC3, DHRS9, GCN1, SYNGAP1, RAC1, STMN2, CHRD, TPH1,
REXO2, SLC35D3, LGI4, SOD1, PANX2, CNTNAP2, CDH18, PITX2, CLN3, RORA, CABP5, KAT6B, ARC, SMARCAD1, ST8SIA4, EFNA3, QPCT, GRIN3A, VLDLR, CHRM4, LRRTM2, KNG1, RAB15, AHSG, TLX1,
CNIH2, LY6D, CSN3, RPS6KA5, LMO1, APBA2, CMC2, CAV3, CARTPT, PTH2, GDPD5, NETO1, EPM2A, VAPA, LBR, CNTN5, SPOCK2, OPN3, PPP1R12A, ATXN2, IGF1, ARL6IP5, SLC12A6, HMX2, HTR4,
SEMA3C, COX5A, KCNQ5, ICAM5, CAPNS1, PRG4
